Organism: Rattus norvegicus
Source: Alliance of Genome Resources disease annotations
Evidence codes: IEA electronic annotation

Associated genes (1):
- Tnfrsf11a (TNF receptor superfamily member 11A): implicated via orthology, IEA based on TNFRSF11A (Hsa)

Disease: autosomal recessive osteopetrosis 7
An osteopetrosis characterized by autosomal recessive inheritance that has material basis in homozygous or compound heterozygous mutation in the TNFRSF11A gene on chromosome 18q21.
Identifier: DOID:0110946
Synonyms: autosomal recessive osteoclast-poor osteopetrosis with hypogammaglobulinemia; autosomal recessive osteopetrosis type 7; OPTB7; osteoclast-poor osteopetrosis with hypogammaglobulinemia; osteopetrosis-hypogammaglobulinemia syndrome
Parent terms: is a autosomal recessive disease; is a osteopetrosis; is a agammaglobulinemia
